Organism: Homo sapiens
Source: miEAA, NPInter mature

microRNAs (83):
hsa-miR-640 hsa-miR-149-3p hsa-miR-655-3p hsa-miR-421 hsa-miR-22-3p hsa-miR-373-3p hsa-miR-200c-3p hsa-miR-641 hsa-miR-877-3p hsa-miR-212-3p hsa-miR-3136-5p hsa-miR-4328 hsa-miR-582-3p hsa-miR-20a-3p hsa-miR-370-3p hsa-miR-371a-3p hsa-miR-510-5p hsa-miR-376a-3p hsa-miR-3171 hsa-miR-30d-3p hsa-miR-769-3p hsa-miR-3173-3p hsa-miR-181c-3p hsa-miR-30b-3p hsa-miR-512-3p
hsa-miR-4264 hsa-miR-4284 hsa-miR-6893-3p hsa-miR-30c-1-3p hsa-miR-466 hsa-miR-3148 hsa-miR-616-3p hsa-miR-551b-3p hsa-miR-618 hsa-miR-151a-3p hsa-miR-3126-3p hsa-miR-138-1-3p hsa-miR-615-3p hsa-miR-323a-3p hsa-miR-28-3p hsa-miR-548c-3p hsa-miR-302a-3p hsa-miR-376c-3p hsa-miR-24-1-5p hsa-miR-1206 hsa-miR-562 hsa-miR-514b-3p hsa-miR-490-3p hsa-miR-3134 hsa-miR-3190-5p
hsa-miR-3121-3p hsa-miR-200b-5p hsa-miR-140-3p hsa-miR-216b-5p hsa-miR-624-3p hsa-miR-429 hsa-miR-30a-3p hsa-miR-382-5p hsa-miR-573 hsa-miR-2116-3p hsa-miR-24-2-5p hsa-miR-181a-3p hsa-miR-568 hsa-miR-506-3p hsa-miR-1246 hsa-miR-1261 hsa-miR-376b-3p hsa-miR-7-2-3p hsa-miR-875-3p hsa-miR-379-3p hsa-miR-578 hsa-miR-885-3p hsa-miR-1248 hsa-miR-889-3p hsa-miR-132-3p
hsa-miR-4277 hsa-miR-30e-3p hsa-miR-217-5p hsa-miR-486-3p hsa-miR-103a-2-5p hsa-miR-622 hsa-miR-214-5p hsa-miR-1299

microRNA set: HELLS
